Organism: Homo sapiens
Source: ChEA3, ENCODE ChIP-seq library
Content: genes bound by the factor in one ENCODE ChIP-seq experiment

Putative targets (315):
FPR1 PDLIM2 HCG4 PTPRE ERRFI1 SCRN1 PRKCI SNORA65 H3C2 PNPLA8 TCEA1 WASF2 LINC02167 SNORA33 NOS3 MIR3189 S100A10 H1-2 AIFM1 TLN2 OR7G3 SNORA32 MIR4462 GPX4 SNORD100
BCL9 GJB3 ID1 RAB24 MARCHF4 MIR4472-2 H2AC4 GTF2IRD1 MT1E PRECSIT ABLIM1 SNORA70 SH3D19 H4C2 HSPA5 H4C4 MIRLET7A2 CGN SAMD9 POFUT3 ABCA12 PXT1 KLHL41 CHST11 SH3RF2
H4C3 HCFC1R1 CTNNAL1 BFSP1 TINAGL1 FLACC1 SYTL3 IQCF1 SNORD80 TTI2 MAOB RP1L1 MIR31 MSH4 DAPP1 SNORA64 BCAR1 LY6K AEN TMPRSS11D MIR569 INO80C LNPEP CTTNBP2NL CAV1
RNU4ATAC TFPI SLC35E2A PLIN3 SNORD114-23 GADD45A MIR583 ANKRD2 SNORA25 ISG20 MIR3193 SNORD114-31 ADM MIR221 IER3 SCOC SNORA61 SNORD114-29 SNORD50B SNORD78 SLC20A1 MDM2 LINC00242 MIR4756 SNORA10
PHLDA1 MIR29A SNORD114-22 MIR4439 SNORD114-24 CLDN6 KRT5 CNGB3 KLHL40 KLF7 MIR4729 ZNF827 RAD18 ANKRD22 SNORD50A JUNB DNAJB4 MIR3918 SNHG3 HSPB1 DIRC1 IL31RA SIRPB2 CCDC159 SNORD93
GLIPR1L2 NPAS4 SNORD73A TMEM205 AHNAK2 LINC00460 SNORD81 THOC6 ZNF620 MPV17 PRELID1 FOSL1 EPCAM FAM184A H2BC4 MAPRE2 SPATA12 ITGA2 CLDN16 PPBPP2 HIVEP3 TSPAN5 ANXA3 KLKP1 MTUS1
RPL29 RHCG ZNF367 FIBP ZNF608 CXCL8 IPPK CENPE TNFRSF12A ADAM9 SRPX2 NDUFB10 SNORD6 MIR4799 RBP1 TLR6 ANKRD1 SHC3 HTR7 DDIT4 PAM PLEK2 TNC HMGCS1 MIR4645
DNAJB1 SNORD114-26 MIR3165 CPA4 SCARNA27 MAST1 ALDH3A2 NEAT1 KANSL3 KRTAP2-4 SNORD114-21 MACC1 BCL10 ANO4 ARL14 EMP3 DDX60L MIR29B1 SRI SNORD114-20 TOR1AIP2 H2BC5 TMEM14A TNFSF18 SNORD114-27
CHRNA9 SNORD99 MT2A ATF4 KRT32 SLC75A1 CYP1A1 CIBAR1 SMARCD2 GCAT TAF15 KRT8 JCAD TACC2 MIR3926-1 IFRD1 RANGAP1 YAP1 VIM KRT15 KHDC1L TRIM25 ADGRF1 MIR21 ELF1
MIR1288 AMHR2 SHTN1 GRSF1 RNF144A S100A2 KDSR GPR87 UBC MIR3926-2 IER5L PRNP LAMB3 SNORD47 RIN3 ATF3 H1-4 BCL2L15 KANK4 KRT80 CAPN2 EMP1 CAPS2 EPB41L4A-AS1 H1-0
ARHGDIA SERPINA3 SNORA13 FLCN MIR4713 SNORD33 SNORA44 SNORD34 TMEM221 DHX32 H2AC6 SOCS6 CD151 RTBDN EPS15 MBNL1 HSPB8 MSMO1 KRT18 PLA2G2E SNORD114-25 PCAT19 KCTD20 ANXA1 GTF3C3
CCDC85B SLC35E2B HRH1 IL20RB EPB41 ASB5 NOCT MIR561 SNORD35A CAP2 BMAL2 LINC00114 CENPU MELTF CLU MIR4796 MIR30B SNORD114-28 CIBAR1-DT RCC1 MIR3198-2 DCD LIPG MTFP1 ABCC2
GARIN2 SAT1 WDR74 UFL1 LEKR1 MIR4282 ANKRD13A RTN4 DDB2 SNORD79 MCC GDF15 SDR16C5 PLEKHG4 SLFN12

Experiment (factor, cell type, genome): JUND HCT116 HG19
